# tRNA modification

Organism: Rattus norvegicus
Source: Gene Ontology annotations
Aspect: biological process
Evidence codes: IBA biological aspect of ancestor; IDA direct assay; IEA electronic annotation; ISO sequence orthology; ISS sequence or structural similarity

The covalent alteration of one or more nucleotides within a tRNA molecule to produce a tRNA molecule with a sequence that differs from that coded genetically.

Genes annotated directly (14):
- Aars1 (alanyl-tRNA synthetase 1): acts upstream of or within, ISO | involved in, ISS; IEA; ISO
- Ankrd16 (ankyrin repeat domain 16): involved in, ISS; IEA; ISO
- Dtwd1 (DTW motif tRNA-uridine aminocarboxypropyltransferase 1): involved in, ISS; IBA; IEA; ISO
- Elp5 (elongator acetyltransferase complex subunit 5): involved in, IBA
- Mettl2a (methyltransferase 2A, tRNA N3-cytidine): involved in, ISO
- Qng1 (Q-nucleotide N-glycosylase 1): involved in, IBA
- Qtgal (queuosine-tRNA galactosyltransferase): involved in, IDA PMID:37992713; IEA; ISO
- Qtman (queuosine-tRNA mannosyltransferase): involved in, IDA PMID:37992713; IBA; ISO
- Sars1 (seryl-tRNA synthetase 1): involved in, ISO
- Thg1l (tRNA-histidine guanylyltransferase 1-like): involved in, IEA; ISS
- Trdmt1 (tRNA aspartic acid methyltransferase 1): involved in, ISO
- Trit1 (tRNA isopentenyltransferase 1): involved in, IBA; IEA; ISO
- Trub1 (TruB pseudouridine synthase family member 1): involved in, ISS; IBA; ISO
- Wdr4 (WDR4 tRNA N7-guanosine methyltransferase non-catalytic subunit): involved in, IBA; IEA; ISO

Genes annotated directly: involved in, IEA (9):
- Cdkal1 (CDKAL1 threonylcarbamoyladenosine tRNA methylthiotransferase)
- Thumpd1 (THUMP domain 1 NAT10 acetyltransferase adaptor)
- Qtrt1 (queuine tRNA-ribosyltransferase catalytic subunit 1)
- Gtpbp3 (GTP binding protein 3)
- Trmt9b (tRNA methyltransferase 9B (putative))
- Tyw2 (tRNA wybutosine-synthesizing protein 2)
- AABR07005588.1
- Qtrt2 (queuine tRNA-ribosyltransferase accessory subunit 2)
- Cdk5rap1 (CDK5RAP1 mitochondrial tRNA methylthiotransferase)

Genes annotated directly: involved in, IEA; ISO (5):
Dtwd2 Mettl1 Mettl6 Nsun6 Osgep

Further genes annotated to more specific terms (62):
Adat3, Alkbh1, Alkbh8, Bcdin3d, Ctu1, Ctu2, Dalrd3, Dus1l, Dus2, Dus3l, Dus4l, Elp1, Elp2, Elp3, Elp4, Elp6, Ftsj1, Hsd17b10, Kti12, Lcmt2, Mettl8, Mocs3, Mpst, Mtfmt, Mto1,
Nat10, Nsun2, Nsun3, Osgepl1, Pus1, Pus10, Pus3, Pus7, Pusl1, Rpusd1, Rpusd2, Rpusd4, Sepsecs, Slc35f2, Tarbp1, Thada, Thumpd3, Tprkb, Trmo, Trmt1, Trmt10a, Trmt10b, Trmt10c, Trmt112, Trmt13,
Trmt1l, Trmt44, Trmt5, Trmt6, Trmt61a, Trmu, Trub2, Tyw3, Tyw5, Urm1, Wdr6, Yrdc

Identifier: GO:0006400
Parent terms: is a tRNA processing; is a RNA modification
Child terms with annotated genes: tRNA wobble base modification (28); tRNA dihydrouridine synthesis (4); tRNA threonylcarbamoyladenosine modification (4); charged-tRNA amino acid modification (2); tRNA methylation (36); tRNA pseudouridine synthesis (10); wybutosine biosynthetic process (4); tRNA thio-modification (6); tRNA methylthiolation (2); tRNA acetylation (1); mitochondrial tRNA modification (11); regulation of translational initiation by tRNA modification (1)
